microRNA set: UGGGGUG
Species: Homo sapiens
Database: miEAA, miRBase Seed family mature

microRNAs (3):
- hsa-miR-6737-5p
- hsa-miR-6812-5p
- hsa-miR-6819-5p
